ESCRT III complex
Xenopus laevis, Gene Ontology annotations

A complex with membrane scission activity that plays a major role in many processes where membranes are remodelled - including endosomal transport (vesicle budding), nuclear envelope organisation (membrane closure, mitotic bridge cleavage), and cytokinesis (abscission).

Identifier: GO:0000815
Parent terms: is a ESCRT complex; is a membrane protein complex; part of endosome membrane
Aspect: cellular component
Evidence codes: ISS sequence or structural similarity

Genes annotated directly (2):
- chmp7.L (charged multivesicular body protein 7 L homeolog): part of, ISS
- chmp4b.L (charged multivesicular body protein 4B L homeolog): part of, ISS
